Gene set: PC(16:0/16:1(9Z))
Species: Homo sapiens
Database: Harmonizome dataset HMDB Metabolites of Enzymes
Link: http://www.hmdb.ca/metabolites/HMDB07969
Set type: metabolite
Association: protein-metabolite associations by manual literature curation
Measurement: association by literature curation

Genes (77):
ABCB4, APOA5, ARFGAP1, ATP10A, ATP10B, ATP10D, ATP11A, ATP11B, ATP11C, ATP8A1, ATP8A2, ATP8B1, ATP8B2, ATP8B3, ATP8B4, ATP9A, BDH1, CEPT1, CHKA, CHPT1, CLC, LCAT, LPCAT1, LPCAT2, LPCAT3,
LRAT, LYPLA1, LYPLA2, MOGAT2, PCTP, PCYT1A, PCYT1B, PEBP1, PEBP4, PEMT, PITPNA, PITPNB, PITPNM1, PITPNM2, PITPNM3, PLA2G10, PLA2G12A, PLA2G12B, PLA2G15, PLA2G1B, PLA2G2A, PLA2G2C, PLA2G2D, PLA2G2E, PLA2G2F,
PLA2G3, PLA2G4A, PLA2G4B, PLA2G4C, PLA2G4D, PLA2G4E, PLA2G4F, PLA2G5, PLA2G6, PLB1, PLCD3, PLD1, PLD2, PLD3, PLD4, PLD6, PLSCR1, PLSCR2, PLSCR3, PLSCR4, PLSCR5, PLTP, PNPLA6, PTDSS1, SCGB1A1,
SGMS1, SGMS2
